Organism: Mus musculus
Source: miEAA, GO Annotations indirect mature

microRNAs (19):
mmu-miR-466i-5p, mmu-miR-466d-5p, mmu-miR-466e-5p, mmu-miR-466p-5p, mmu-miR-677-5p, mmu-miR-143-3p, mmu-miR-1187, mmu-miR-340-5p, mmu-miR-203-3p, mmu-miR-3572-3p, mmu-miR-466a-5p, mmu-miR-1903, mmu-miR-15a-5p, mmu-miR-301b-3p, mmu-miR-466l-5p, mmu-miR-1955-3p, mmu-miR-3470b, mmu-miR-425-5p, mmu-miR-466k

microRNA set: determination of dorsal identity (GO:0048263)
